Gene set: TG(20:2n6/20:1(11Z)/18:4(6Z,9Z,12Z,15Z))
Species: Homo sapiens
Database: Harmonizome dataset HMDB Metabolites of Enzymes
Link: http://www.hmdb.ca/metabolites/HMDB53414
Set type: metabolite
Association: protein-metabolite associations by manual literature curation
Measurement: association by literature curation

Genes (34):
- DGAT2 (diacylglycerol O-acyltransferase 2)
- PNLIPRP1 (pancreatic lipase related protein 1)
- CD36 (CD36 molecule (CD36 blood group))
- LIPC (lipase C, hepatic type)
- MTTP (microsomal triglyceride transfer protein)
- APOA5 (apolipoprotein A5)
- LPL (lipoprotein lipase)
- LIPA (lipase A, lysosomal acid type)
- CES1 (carboxylesterase 1)
- LIPG (lipase G, endothelial type)
- CPT2 (carnitine palmitoyltransferase 2)
- PNPLA3 (patatin like domain 3, 1-acylglycerol-3-phosphate O-acyltransferase)
- MOGAT1 (monoacylglycerol O-acyltransferase 1)
- APOA1 (apolipoprotein A1)
- MOGAT3 (monoacylglycerol O-acyltransferase 3)
- CEL (carboxyl ester lipase)
- CETP (cholesteryl ester transfer protein)
- CPT1B (carnitine palmitoyltransferase 1B)
- CPT1A (carnitine palmitoyltransferase 1A)
- LIPF (lipase F, gastric type)
- PNLIPRP2 (pancreatic lipase related protein 2 (gene/pseudogene))
- APOE (apolipoprotein E)
- P4HB (prolyl 4-hydroxylase subunit beta)
- PNLIP (pancreatic lipase)
- MGLL (monoglyceride lipase)
- MOGAT2 (monoacylglycerol O-acyltransferase 2)
- PNPLA4 (patatin like domain 4, phospholipase and triacylglycerol lipase)
- DGAT1 (diacylglycerol O-acyltransferase 1)
- PLB1 (phospholipase B1)
- APOA4 (apolipoprotein A4)
- SLC27A1 (solute carrier family 27 member 1)
- LIPE (lipase E, hormone sensitive type)
- APOC3 (apolipoprotein C3)
- APOB (apolipoprotein B)
